# NKX2-3 (NK2 homeobox 3)

Organism: Homo sapiens
Source: ChEA3 tissue library, retina
Content: genes co-expressed with the factor in samples of this tissue

Co-expressed genes (300):
ZFHX3 RP3-406C18.1 HOXA10-HOXA9 MRPS35P3 MTND3P1 DUSP9 RP11-748H22.1 MAGEB6 AKAP8P1 PAGE1 ALPP RP11-736N17.9 RP11-470B22.1 RP11-775A1.2 HOXA11 PRSS21 C11orf86 PSCA MAGEB2 S100P ALPI CT83 TLX3 MISP CPS1
RP11-313M3.1 HOXC11 RAP2CP1 MAGEA3 AC092570.1 RP11-144G6.13 ALPG HOXA13 PCSK9 RRM1 TNFSF9 OSBPL5 IGHV1OR15-4 RP11-361C13.1 RP11-599B13.9 SLC12A3 TPT1P12 MAGEA6 FOXN1 SSU72L4 CTC-295J13.3 ASS1P1 SPINK6 BST2 ENPP7
RPS24P17 KCNK15 AC087762.1 HOXA10 MCRIP2P1 ART1 H2AC19 RPL18P13 MSLNL PRR23A POU2AF2 PKP3 CCN5 STUM CH507-9B2.2 ABCC2 HOXC13 PASD1 GDA PTGES HOXC10 EPPK1 TEKTIP1 LY6K RP1-4G17.5
SSU72P6 RP11-460N20.3 RP11-311H10.7 RP11-666O2.4 TMEM238 MSLN MYPN RP11-589M2.1 RP1-85D24.1 MFSD12 OXCT1 LGALS9B MYZAP RNY4P13 RP11-471M2.4 CALHM3 H3C15 H3C14 CD24P2 CH17-38B12.4 GLP2R AC006130.4 RP11-810P12.1 NPY4R EN2
SNRPCP5 PNKDP1 EVPLL AC016577.1 PTMAP4 NPY4R2 SLC25A24P1 SLC43A3 EPGN PZP SLC7A5P2 MAGEA9 RP11-350O14.18 H3C13 AVPI1 TESC FZD10 EIF1P4 RHOG PMM2P1 S100A4 CLDN7 RP11-762N20.1 RP11-448K10.1 SNX18P2
CTD-2138O14.1 CFD H4C9 AL022344.2 OOSP1P1 TFRC RP1-169K13.3 CD70 RP11-263F14.3 SAPCD2P3 MAGEB17 RP13-766D20.1 RP11-259G18.1 ECEL1P3 DNMT3L NXPE2 AC009133.22 C19orf33 AC010184.1 CTC-429P9.4 RNF182 HOXA6 IGFL1P1 PDE1A GJB3
RHOV FGL1 RP11-864G5.8 FEN1 AGFG2 FOXL2 CDYL2 DNPH1 PRAC2 ZBTB45P2 IMPA2 CTD-2139B15.1 SOX17 CTB-159G17.4 PRPS2 WBP1LP12 MYC RP11-712L6.8 ATP5MC1P6 H3C4 RP11-718M20.5 GPATCH4 H3C10 SSTR1 H2AC12
MRM3 HPDL CHAF1A HMX3 CBY3 ANXA8 RPS2P25 LRFN4 RP1-142F18.2 LENG9 BARHL1 H3C9P MCAT PRR25 CAPG TMPRSS3 H2AJ CARD10 PRTN3 CYCSP41 HNRNPA1P33 MAGEA12 OAS1 HOXC5 PITX1
SACK1A RP11-176H8.3 H4C14 ECEL1P1 VTI1BP4 HRCT1 GCHFR RP5-996D20.3 RP1-27C22.1 H1-1 SERPINB5 RP11-726G23.2 BRIX1 SPINK13 RNF225 AL022578.1 RP11-495P10.4 CDA CTD-3222D19.2 RP13-672B3.5 PDCD6 CTD-2509G16.1 NDUFC2 TMEM106C RP3-363L9.1
EBP H4C11 RP11-145E5.5 GAL MCM2 ASF1B RNF223 NUP98 OR51R1P ZNF831 EIF2S3 SRMS ANKRD60 ZG16B RP11-561C5.4 RP11-208G20.3 RP11-155N3.4 RP11-354B3.1 CYB5B HMG20B SEC14L4 GKN2 CTD-2015B23.2 FOXD3 PPAN
PRDM15 ANXA2R RP11-348A7.1 POLA1 SEPHS2P1 MID1IP1 RP11-573D15.1 RP11-216L13.21 H2BC12 NKX2-8 MRPL36 TSR1 TCFL5 RP11-434D2.10 HMGN1P16 BIK SIK1 PGAP2 PDHA1 PLAAT2 MRPS34 ALOX12B GEMIN4 HOXB6 RASSF1
PON2 DYNC2I2 H4C16 GATA2 PDF H2BC15 SLC27A2 RP11-69H7.4 UBA52P6 UBE2DNL COL7A1 RP11-286B5.1 ZNF622 BRINP3 DDX23 STAT5A H2BC7 AC002366.3 H3C8 CTD-2116N17.1 GTPBP3 SVEP1 LAMC3 PIM3 THOC3
